# Prominent scalp veins

Organism: Homo sapiens
Source: DisGeNET, all sources
Class: Finding

Score 0.1 to 0.3 (6):
- LMNA (lamin A/C)
- PTDSS1 (phosphatidylserine synthase 1)
- ZMPSTE24 (zinc metallopeptidase STE24)
- POLR3A (RNA polymerase III subunit A)
- COG4 (component of oligomeric golgi complex 4)
- ANTXR1 (ANTXR cell adhesion molecule 1)

UMLS: C1856542
